Therapeutic Target Database, successful target

Drugs by highest clinical status
Approved: Caspofungin (modulator); Rezafungin; Micafungin (modulator); Ibrexafungerp (inhibitor); Anidulafungin (modulator)
Terminated: L-733560 (modulator)

Function: Alternate catalytic subunit of the 1,3-beta-glucan synthase (GS). Synthesizes 1,3-beta-glucan, a major structural component of the yeast cell wall. Involved in cell wall synthesis, maintenance and cell wall remodeling.
EC number: EC 2.4.1.34
Class: Hexosyltransferase
Synonyms: GSC2
Gene: Fung GSC2
Target: Fungal 1,3-beta-glucan synthase (Fung GSC2)
